Gene group: Myosin heavy chains, class XVIII (MYO18)
Species: Homo sapiens
Database: HGNC gene groups
Identifier: HGNC group 1107
Parent terms: subgroup of Myosin heavy chains

Members (2):
- MYO18A (myosin XVIIIA)
- MYO18B (myosin XVIIIB)
